# REH_HAEMATOPOIETIC_AND_LYMPHOID_TISSUE

Organism: Homo sapiens
Source: Harmonizome dataset CCLE Cell Line Proteomics
Set type: cell line
Association: gene-cell line associations by differential expression of genes across cell lines
Measurement: protein expression by mass spectrometry

B-Lymphoblastic Leukemia/Lymphoma cell line (Cancer Cell Line Encyclopedia)

Genes (334):
ZFP36L1 KIFAP3 ADAM9 YAP1 OAF RAB11FIP3 USP32 TDRKH SH2D2A CMTR2 LAMB2 BIN1 S100A13 RAB2A PNPLA6 SLC2A1 SYNPO2 ADGRF1 SLC25A11 AUP1 ASPM SGCD PTPN9 PRKCD ITGA7
PTTG1IP STMN3 CYB5A HADHA GTSF1 C14orf93 TPD52 FAM110A SLC35B2 HOOK1 SHROOM2 GNG12 RPL34 LSM3 PMVK BCAT2 SATB2 PDE5A SRSF4 L1CAM RHOA FCHO2 ATP13A3 TRAPPC13 IDE
RPL35 KIAA0319L DNAJB12 OSBPL1A FXR1 PPP2R5B PGAP1 ZBTB2 PPP4R2 PCBP2 ZNF185 SEMA4C SCN11A PMS1 CORO7 RFC4 NXT1 MOB4 ACTN1 RAB6B TYR FIS1 SETMAR GATAD2B PRRC2A
NECTIN2 TOR1A UBA2 TMEM115 MGAT5 GNB4 BCL2 KAT5 LDAF1 LSR GIGYF2 ABCE1 LEMD2 DDX23 SAMHD1 NAPRT SLC27A2 VAMP8 PRODH ZNF770 ALG10 RBM45 MANEA MRPS30 BLTP1
ZNF148 RSPRY1 LMO7 COL11A1 SP110 GTF2H4 PPIC KYAT1 S100A10 RAB6C PEX2 KRT76 ARL6IP5 CAD ACP5 SP6 ARLN STOM SPPL2A GSTT1 ALDH1L2 CENPO RNF14 TIMP2 RLIG1
ARAF CGREF1 CERS5 MPV17 SEL1L TWF1 B4GALT7 SLC41A3 D2HGDH NT5DC2 MBOAT7 RBM28 OCLN PPP1R16A FKBP5 ALG11 TUSC2 HERC1 LPCAT1 ROBO1 CAB39L PPP1CC SPR UPF3A RANBP1
DDHD1 VPS29 EHMT1 SLC35E1 RDH14 RGL2 TPPP AXL ESYT1 ACAD9 IGSF3 ZC3HAV1 IFT20 CLEC11A FTL ARHGEF10 MRPS2 NDUFA11 CRIM1 FHOD1 GSTM1 MYEF2 LUZP1 GRHL2 RBM17
USP16 MECR MYO10 TJP1 WFS1 BAZ2A DDX3X PLXNB2 NDUFS1 MFN1 MLLT10 DDX46 TOP1 SAXO6 LACTB2 MAD1L1 OGFR DCAF8 HNRNPH3 CASP9 PDK3 ALDH3A1 TIMCC ABL1 NRDC
MYADM LAMA5 ABHD4 EIF4A3 MVB12A TMEM87A ZNF580 CAPZB PGRMC2 SGCE IFT70A SEPTIN10 MITD1 UNC45A EPB41L4B COLEC12 PLCB2 DIABLO MTX3 NDUFV2 DIP2C PSME2 SERPINB8 ATP11B CHDH
TIMM17B USP33 EPS15 OSGEPL1 PSG1 CD9 COPS4 CHCHD4 GPC1 SNX1 CYP4F12 VPS11 RNF20 NELL2 PLA2G12A RAB12 PDCD10 IGSF8 SURF2 RFX1 STARD13 SENP5 LTA4H PTPRF DBR1
MOGS SLC25A40 RYR1 REEP4 IRAK4 ALDH6A1 GNAI3 PTGFRN POLR2D MMP2 DPH7 PLEKHA6 SULT1A3 MAK16 PLS1 CEP170 RCL1 CNOT6L SSRP1 CAPZA1 LRP2 SMPD2 RASSF8 ACBD5 HACD2
SVIL OTX1 ABHD6 SURF4 SQSTM1 SIAH1 SLC38A10 HLA-A PGLS TM9SF1 CDK16 CCNL2 UEVLD GHDC YARS2 CUL1 CDC37L1 CISD1 RIOX2 UFSP2 TTC7A MTPAP VRK3 ZRANB2 PLP2
AKAP17A DCUN1D4 MTG1 BGN NUP54 GDAP1 TSC22D4 SRFBP1 CTDSPL PLPP2 TSFM CRAT RTN1 IQSEC2 HP1BP3 ANKRD49 BRCA2 ARID4A SEPHS1 S100A4 JMJD1C RDX LRP11 MRPS12 SERGEF
ARF3 CARD10 NDUFA2 PKP2 SMS PDZD8 KIAA0513 SERPINB6 DHRS7

Link: https://depmap.org/portal/cell_line/REH_HAEMATOPOIETIC_AND_LYMPHOID_TISSUE
